# tRNA (guanine(46)-N7)-methyltransferase activity

Organism: Danio rerio
Source: Gene Ontology annotations
Aspect: molecular function
Evidence codes: IBA biological aspect of ancestor; IEA electronic annotation; ISS sequence or structural similarity

Catalysis of the reaction: guanosine46 in tRNA + S-adenosyl-L-methionine = N7-methylguanosine46 in tRNA + S-adenosyl-L-homocysteine.

Genes annotated directly (1):
- mettl1 (methyltransferase 1, tRNA methylguanosine): enables, IEA; ISS; IBA

Identifier: GO:0008176
Synonyms: tRNA (guanine(46)-N7-)-methyltransferase activity; tRNA (guanosine(46)-N(7))-methyltransferase activity; tRNA (guanosine(46)-N7)-methyltransferase activity; tRNA (guanosine(46)-N7-)-methyltransferase activity
Parent terms: is a tRNA (guanine) methyltransferase activity
